Organism: Mus musculus
Source: Gene Ontology annotations
Aspect: biological process
Evidence codes: IEA electronic annotation; ISO sequence orthology; ISS sequence or structural similarity

Genes annotated directly (2):
- Pkn3 (protein kinase N3): involved in, IEA; ISO
- Smad4 (SMAD family member 4): involved in, IEA; ISO

Genes annotated directly: involved in, ISS; IEA; ISO (4):
Pkn2, Pkn1, Fat2, Nanos1

Further genes annotated to more specific terms (19):
- Actn4 (actinin alpha 4)
- Anln (anillin, actin binding protein)
- Arsb (arylsulfatase B)
- Daam2 (dishevelled associated activator of morphogenesis 2)
- Fermt1 (fermitin family member 1)
- Kank1 (KN motif and ankyrin repeat domains 1)
- Kank2 (KN motif and ankyrin repeat domains 2)
- Kit (Kit proto-oncogene receptor tyrosine kinase)
- Krt16 (keratin 16)
- Krt2 (keratin 2)
- Lrg1 (leucine-rich alpha-2-glycoprotein 1)
- Ltb4r2 (leukotriene B4 receptor 2)
- Ppard (peroxisome proliferator activator receptor delta)
- Ptpn11 (protein tyrosine phosphatase, non-receptor type 11)
- Rock1 (Rho-associated coiled-coil containing protein kinase 1)
- Tesk1 (testis specific protein kinase 1)
- Tmigd1 (transmembrane and immunoglobulin domain containing 1)
- Wdpcp (WD repeat containing planar cell polarity effector)
- Zeb2 (zinc finger E-box binding homeobox 2)

GO term: epithelial cell migration
The orderly movement of an epithelial cell from one site to another, often during the development of a multicellular organism.
Identifier: GO:0010631
Parent terms: is a ameboidal-type cell migration; part of epithelium migration
Child terms with annotated genes: keratinocyte migration (6); intestinal epithelial cell migration (3); podocyte cell migration (8); melanocyte migration (2)
